Organism: Mus musculus
Source: Rat Genome Database disease ontology annotations
Evidence codes: IAGP association of genotype and phenotype; ISO sequence orthology

Genes annotated directly (2):
- Poc1a (POC1 centriolar protein A): ISO from ClinVar PMID:25741868
- Asl (argininosuccinate lyase): IAGP from MouseDO; ISO from OMIM; ISO from ClinVar PMID:10896281; 3 more

Disease: argininosuccinic aciduria
An amino acid metabolic disorder that involves the accumulation of argininosuccinic acid (ASA) in the blood and urine.
Identifier: DOID:14755
Synonyms: arginino succinase deficiencies; Argininosuccinase Deficiency; arginino succinase deficiency; Argininosuccinate Acidemia; Argininosuccinate Acidemias; Argininosuccinate Lyase Deficiencies
Parent terms: is a urea cycle disorder
